Organism: Schizosaccharomyces pombe
Source: PomBase single-locus phenotype annotations

Genes whose perturbation gives this phenotype (1):
- slp1 (ubiquitin ligase Slp1): slp1-V196M,D173S,D457S,E458S (amino_acid_mutation, Not assayed or wild type, Other) PMID:22437499

Phenotype: abolished molecular function
A phenotype in which a specific molecular function is absent.
Identifier: FYPO:0005446
Synonyms: molecular function abolished
Parent terms: is a abnormal molecular function
